Organism: Homo sapiens
Source: miEAA, NPInter mature

microRNAs (114):
- hsa-miR-100-3p
- hsa-miR-106a-3p
- hsa-miR-106b-3p
- hsa-miR-1208
- hsa-miR-1225-3p
- hsa-miR-1252-5p
- hsa-miR-1257
- hsa-miR-1271-5p
- hsa-miR-1276
- hsa-miR-1287-5p
- hsa-miR-1293
- hsa-miR-1306-3p
- hsa-miR-138-2-3p
- hsa-miR-145-3p
- hsa-miR-147a
- hsa-miR-149-3p
- hsa-miR-15a-3p
- hsa-miR-15b-3p
- hsa-miR-16-1-3p
- hsa-miR-16-2-3p
- hsa-miR-17-3p
- hsa-miR-181a-3p
- hsa-miR-181b-5p
- hsa-miR-181c-3p
- hsa-miR-181d-5p
- hsa-miR-187-3p
- hsa-miR-194-3p
- hsa-miR-195-3p
- hsa-miR-196a-3p
- hsa-miR-196b-3p
- hsa-miR-199a-3p
- hsa-miR-199b-3p
- hsa-miR-19a-3p
- hsa-miR-19b-1-5p
- hsa-miR-19b-2-5p
- hsa-miR-203a-3p
- hsa-miR-2052
- hsa-miR-20a-3p
- hsa-miR-20b-3p
- hsa-miR-22-3p
- hsa-miR-221-3p
- hsa-miR-222-3p
- hsa-miR-2861
- hsa-miR-298
- hsa-miR-29b-2-5p
- hsa-miR-29c-3p
- hsa-miR-302a-3p
- hsa-miR-302b-3p
- hsa-miR-302c-3p
- hsa-miR-302d-3p
- hsa-miR-302e
- hsa-miR-3064-5p
- hsa-miR-3126-3p
- hsa-miR-3132
- hsa-miR-3154
- hsa-miR-3183
- hsa-miR-3187-3p
- hsa-miR-3190-5p
- hsa-miR-3191-3p
- hsa-miR-330-3p
- hsa-miR-338-3p
- hsa-miR-372-3p
- hsa-miR-373-3p
- hsa-miR-377-3p
- hsa-miR-424-3p
- hsa-miR-4262
- hsa-miR-4314
- hsa-miR-4316
- hsa-miR-449b-3p
- hsa-miR-452-3p
- hsa-miR-488-3p
- hsa-miR-491-3p
- hsa-miR-497-3p
- hsa-miR-498-5p
- hsa-miR-499a-3p
- hsa-miR-512-3p
- hsa-miR-513c-5p
- hsa-miR-514b-3p
- hsa-miR-5195-3p
- hsa-miR-519d-3p
- hsa-miR-520a-3p
- hsa-miR-520b-3p
- hsa-miR-520c-3p
- hsa-miR-520d-3p
- hsa-miR-520e-3p
- hsa-miR-520f-3p
- hsa-miR-520g-3p
- hsa-miR-520h
- hsa-miR-526b-3p
- hsa-miR-545-3p
- hsa-miR-548c-3p
- hsa-miR-548m
- hsa-miR-548u
- hsa-miR-551b-3p
- hsa-miR-555
- hsa-miR-556-3p
- hsa-miR-589-3p
- hsa-miR-608
- hsa-miR-627-5p
- hsa-miR-644a
- hsa-miR-6504-5p
- hsa-miR-6835-3p
- hsa-miR-6838-5p
- hsa-miR-762
- hsa-miR-877-3p
- hsa-miR-888-3p
- hsa-miR-890
- hsa-miR-891a-5p
- hsa-miR-922
- hsa-miR-92a-2-5p
- hsa-miR-92b-3p
- hsa-miR-93-3p
- hsa-miR-933
- hsa-miR-96-3p

microRNA set: PHACTR4
